Gene list: modulation of chemical synaptic transmission (GO:0050804)
Species: Drosophila melanogaster
Database: FlyEnrichr library GO Biological Process 2018
Set type: genes annotated to a Gene Ontology biological process

Genes (69):
Grik, rt, Frq2, cac, Rab3-GAP, Csp, Gli, Galphaq, TkR99D, Frq1, GluRIIE, Nlg4, Nlg2, GluRIIB, ppk16, mr, GluRIIA, Dys, Exn, Mctp, GluRIIC, gbb, Nlg1, Nlg3, Dysb,
Ir21a, boss, Rpt6R, Fife, qvr, pum, Nrx-1, Slob, Cals, rl, mGluR, Syp, cpx, cdm, GluRIID, Tomosyn, Syt4, stg1, BTBD9, twit, mtt, cv-c, CG32447, Rdl, Pka-C1,
Rpt6, CG10339, nemy, CASK, Sh, Atg1, comt, clumsy, Syt1, Ir93a, ppk11, Shab, gsb, Fmr1, Dg, Plc21C, Rim, CG11155, Ekar
